oral squamous cell carcinoma cell line
Homo sapiens, Harmonizome dataset TISSUES Text-mining Tissue Protein Expression Evidence Scores

Set type: tissue
Association: protein-tissue associations from automated text-mining of biomedical literature
Measurement: association by text-mining

Genes (426):
CA9 LTO1 ONECUT3 MMP2 TP53 CASP3 MMP9 PRTFDC1 MED12L TATDN2 MIA2 COMMD9 EGFR CDH1 PA2G4 CCND1 VEGFC PTGS2 EXOC4 FAM168A AKT1 BIRC5 SERPINB3 CASP8 CDCA2
CAB39L ISCA2 PSMB10 TPD52L2 APIP MAGED4 MAGED4B CDKN1A ANXA5 BAX COQ6 POT1 MIA3 TUBB4B SKP2 CMTM5 FGFBP1 MIR4315-1 MIR4315-2 TAPBP G3BP1 FJX1 MIR346 GET3 BLCAP
HOXD10 MIA CCL23 ING5 HOXA6 ENDOG DEFB1 CCNB1 CHFR FGF3 GALNT2 UXT ABCD4 JUN MAP3K3 CENPH CCT6A SKIL LOC102724852 PHOX2A CASP9 S100A14 SERPINB4 CDH2 BATF2
TNFSF10 ITPKA DBH HECA SEC62 LASP1 UBE2E3 CHEK1 CDK2 ALX1 BCL2L1 IGF2BP3 PKP4 DLEC1 ZNF410 ETV4 PDPN ANXA1 TRIP6 TGFB1 HOXA5 TIMP2 ABCG2 RASSF2 TWIST1
CER1 CSMD1 CRADD PIN1 MT4 KIF2C ETS1 CDKN1B MMP1 MMP7 CCNK GPRC5A TEP1 TKTL1 STAT3 ROBO1 BIRC2 LGALS3BP KLK13 TUBB2A CD55 MTUS1 AKAP9 CDC25C CTTN
ODF1 DSP CDK2AP1 RLN1 NDUFA13 TRIM44 TIMP1 HRAS PLAU SFRP2 FAT1 PCNA ATM MTOR TGM3 FNDC5 MIR25 HDAC9 TUBB MAPK3 MAGEA10 JDP2 HRH1 EPCAM FASLG
E2F6 FERMT1 ANO1 PPFIA1 LAMC1 RALB MAP2 CIP2A CDK1 BSG BMF DEFB104B SULF2 PTEN FGF4 MTNR1A PPOX MIR27B HOXB6 MIR137 MAU2 PHLDA1 FUCA1 NIPBL MMP25
RAC3 CD46 RAC1 PKP1 CDC27 HIF1A RGS1 CPOX MIR19A ROBO3 HOXD11 CD44 SLC2A1 GDF15 NFKBIA CD109 PNMT COL18A1 CDKN2A CNTN1 XCR1 CASP14 LGALS7B AGER EPS8
CDC42 TLX1 PSMB4 HAX1 SLPI TPD52 TLN1 ADAM10 HOXB3 STIP1 KLK10 LTBP3 ING1 VPS72 EGFL7 HOXB2 SFRP5 DEFB103B HMMR ABCC5 DIRAS3 MAP3K7 ACYP1 TNF CASP2
LTBP2 MAP4 HSP90AA1 CXCR2 HOXC8 VEGFA XCL1 HOXB5 BCL2A1 TNFRSF11B KRT17 LGALS1 PXN TGFBR1 NEU2 SMO FABP5 IFI16 PROM1 CAT CD59 FN1 KRT14 CXCR5 DTNBP1
PARP1 DOCK1 FOS MIR203A EZH2 HOXA11 CRNN RAD21 CRABP1 SHH BIRC7 SUV39H1 SIRT1 MAPK8 CFH CTSL DDIT3 PTTG1 ABCB1 FECH RACK1 GSTM2 RHOA EPAS1 MMP3
CASP10 TPT1 BBC3 HDAC1 ISG15 IGFBP5 EP300 IFNAR2 SEPTIN4 SAA2 CDC25B FOXP1 MTA1 CHPF CCNE1 KLK6 CTSS WEE1 SFN COL4A1 CRABP2 RUNX3 DNAJB1 ATR TRPM7
SOS1 RPTOR DAXX LAMA2 IGFBP6 IL22 ROCK1 COL17A1 ATG5 CTSB CASP7 PTGS1 ATP7A JAK1 NRG1 PRSS1 BCL2 PLCG1 CD83 ARHGEF12 GZMB SPINK1 HBD H2AC20 H2AC19
H2AC18 SERPINB1 STX1A AICDA TPM3 TUBA1A HAND1 IL1B LDHAL6B ITGA6 JUND HBB PLA2G4A TGFBR2 PRNP PKLR CRHR1 LDHAL6A PYM1 MAPK14 CCR8 PKM RARS1 TSPO ENGASE
TAC1 CHGB BCL2L11 CTSK AMACR PSEN1 SP1 ZHX2 NDUFS3 DCN PPARA ICAM1 MYCN CCN2 IARS1 PDHX TOP1 MIR222 PCLAF TYMS LDHB F2 SLC1A1 KCNA1 LDHC
CCNA1 MYO6 CD274 DNM2 BECN1 ICAM2 IRF3 SLC6A2 TXN MMP8 MDM2 CD276 CD69 IL11 RIPK4 RALA SPTA1 PDCD4 FLT4 IFNA1 CCL22 ASCL1 GSTP1 HDAC2 TPM1
GSTA3 CXCR1 GSTA2 GSTA4 GOLPH3 MCRIP2 GSTA1 SASH1 IKBKB TH LDHA ICAM3 CSN1S1 CCL17 SDC2 NRAS CCR1 SRC ANG RAC2 GABBR1 CHAT SAA1 TBP PRKDC
CD5
